Organism: Gallus gallus
Source: Gene Ontology annotations
Aspect: molecular function
Evidence codes: IEA electronic annotation

Genes annotated directly (1):
- ATP13A4 (ATPase 13A4): enables, IEA

Further genes annotated to more specific terms (1):
- ATP13A3 (ATPase 13A3)

GO term: ABC-type polyamine transporter activity
Catalysis of the reaction: ATP + H2O + polyamine(out) = ADP + phosphate + polyamine(in).
Identifier: GO:0015417
Parent terms: is a polyamine transmembrane transporter activity; is a ABC-type transporter activity
Child terms with annotated genes: ABC-type putrescine transporter activity (2)
